Organism: Rattus norvegicus
Source: Gene Ontology annotations
Aspect: cellular component
Evidence codes: IBA biological aspect of ancestor; IEA electronic annotation; ISO sequence orthology; ISS sequence or structural similarity

Genes annotated directly (5):
- Ciao1 (cytosolic iron-sulfur assembly component 1): part of, ISS; IEA; ISO
- Ciao2b (cytosolic iron-sulfur assembly component 2B): part of, IEA; ISO
- Ercc2 (ERCC excision repair 2, TFIIH core complex helicase subunit): part of, IEA; ISO
- Mms19 (MMS19 cytosolic iron-sulfur assembly component): part of, IBA; IEA; ISO
- Slc25a5 (solute carrier family 25 member 5): part of, ISS; ISO

GO term: MMXD complex
A protein complex that contains the proteins MMS19, MIP18 and XPD, localizes to mitotic spindle during mitosis, and is required for proper chromosome segregation.
Identifier: GO:0071817
Synonyms: MMS19-MIP18-XPD complex
Parent terms: is a protein-containing complex; part of spindle
